Curated Gene Ontology annotations of one organism
Evidence codes: ISS sequence or structural similarity

inner ear development (biological process, GO:0048839)
- MSX1 (Homeobox protein MSX-1): involved in, ISS

negative regulation of gene expression (biological process, GO:0010629)
- MSX1: acts upstream of, ISS

negative regulation of odontoblast differentiation (biological process, GO:1901330)
- MSX1: involved in, ISS

nose development (biological process, GO:0043584)
- MSX1: involved in, ISS

positive regulation of cell cycle (biological process, GO:0045787)
- MSX1: involved in, ISS

positive regulation of odontogenesis (biological process, GO:0042482)
- MSX1: involved in, ISS

regulation of odontogenesis (biological process, GO:0042481)
- MSX1: involved in, ISS

roof of mouth development (biological process, GO:0060021)
- MSX1: involved in, ISS

mitochondrial inner membrane (cellular component, GO:0005743)
- MT-CYB (Cytochrome b): located in, ISS

nuclear periphery (cellular component, GO:0034399)
- MSX1: is active in, ISS

nucleus (cellular component, GO:0005634)
- MSX1: located in, ISS

transcription cis-regulatory region binding (molecular function, GO:0000976)
- MSX1: enables, ISS

Organism: Lepilemur edwardsi
